# N-acetylgalactosamine 4-O-sulfotransferase activity (GO:0001537)

Organism: Mus musculus
Source: miEAA, GO Annotations indirect mature

microRNAs (1):
mmu-miR-9-5p
